positive regulation of DNA methylation (GO:1905643)
Homo sapiens, miEAA, GO Annotations indirect mature

microRNAs (257):
hsa-let-7a-5p, hsa-let-7b-5p, hsa-let-7c-5p, hsa-let-7d-5p, hsa-let-7e-5p, hsa-let-7f-5p, hsa-let-7g-5p, hsa-let-7i-5p, hsa-miR-106a-5p, hsa-miR-106b-5p, hsa-miR-122-5p, hsa-miR-1233-3p, hsa-miR-1236-3p, hsa-miR-124-3p, hsa-miR-1248, hsa-miR-1250-3p, hsa-miR-1252-5p, hsa-miR-1253, hsa-miR-125a-3p, hsa-miR-125a-5p, hsa-miR-126-5p, hsa-miR-1266-3p, hsa-miR-1285-3p, hsa-miR-1286, hsa-miR-129-2-3p,
hsa-miR-1292-3p, hsa-miR-1294, hsa-miR-1304-5p, hsa-miR-130a-3p, hsa-miR-135a-5p, hsa-miR-135b-5p, hsa-miR-138-1-3p, hsa-miR-145-5p, hsa-miR-148a-3p, hsa-miR-148a-5p, hsa-miR-148b-3p, hsa-miR-151a-5p, hsa-miR-155-3p, hsa-miR-155-5p, hsa-miR-15a-5p, hsa-miR-16-2-3p, hsa-miR-16-5p, hsa-miR-17-5p, hsa-miR-181a-2-3p, hsa-miR-181c-5p, hsa-miR-1827, hsa-miR-184, hsa-miR-185-5p, hsa-miR-186-5p, hsa-miR-192-5p,
hsa-miR-193a-5p, hsa-miR-195-3p, hsa-miR-195-5p, hsa-miR-196a-3p, hsa-miR-196a-5p, hsa-miR-196b-5p, hsa-miR-199a-3p, hsa-miR-199a-5p, hsa-miR-19a-3p, hsa-miR-19b-1-5p, hsa-miR-19b-2-5p, hsa-miR-19b-3p, hsa-miR-20a-5p, hsa-miR-20b-5p, hsa-miR-21-5p, hsa-miR-212-3p, hsa-miR-215-5p, hsa-miR-222-3p, hsa-miR-2276-5p, hsa-miR-2278, hsa-miR-23a-3p, hsa-miR-24-3p, hsa-miR-25-3p, hsa-miR-25-5p, hsa-miR-2682-5p,
hsa-miR-26a-5p, hsa-miR-29a-3p, hsa-miR-29b-3p, hsa-miR-302a-5p, hsa-miR-302b-5p, hsa-miR-302d-5p, hsa-miR-30a-3p, hsa-miR-30c-5p, hsa-miR-30d-3p, hsa-miR-30d-5p, hsa-miR-30e-3p, hsa-miR-3121-5p, hsa-miR-3133, hsa-miR-3140-3p, hsa-miR-3156-3p, hsa-miR-3157-5p, hsa-miR-3159, hsa-miR-3162-3p, hsa-miR-3173-3p, hsa-miR-3187-5p, hsa-miR-320a-3p, hsa-miR-320b, hsa-miR-323a-3p, hsa-miR-324-3p, hsa-miR-331-3p,
hsa-miR-335-5p, hsa-miR-33a-5p, hsa-miR-33b-5p, hsa-miR-340-3p, hsa-miR-340-5p, hsa-miR-34a-3p, hsa-miR-34a-5p, hsa-miR-34b-3p, hsa-miR-34b-5p, hsa-miR-34c-5p, hsa-miR-3613-3p, hsa-miR-3685, hsa-miR-371a-3p, hsa-miR-371a-5p, hsa-miR-371b-5p, hsa-miR-372-5p, hsa-miR-373-3p, hsa-miR-373-5p, hsa-miR-375-3p, hsa-miR-377-5p, hsa-miR-378a-3p, hsa-miR-3919, hsa-miR-3929, hsa-miR-423-5p, hsa-miR-425-3p,
hsa-miR-4252, hsa-miR-4279, hsa-miR-4289, hsa-miR-429, hsa-miR-4301, hsa-miR-4312, hsa-miR-4313, hsa-miR-4316, hsa-miR-432-5p, hsa-miR-4426, hsa-miR-4428, hsa-miR-4432, hsa-miR-4433a-3p, hsa-miR-4433b-3p, hsa-miR-4434, hsa-miR-4445-3p, hsa-miR-4468, hsa-miR-4478, hsa-miR-4481, hsa-miR-449a, hsa-miR-449c-5p, hsa-miR-4510, hsa-miR-4516, hsa-miR-451a, hsa-miR-455-3p,
hsa-miR-4637, hsa-miR-4647, hsa-miR-4649-3p, hsa-miR-4659a-3p, hsa-miR-4659b-3p, hsa-miR-4662b, hsa-miR-4668-5p, hsa-miR-4677-3p, hsa-miR-4691-3p, hsa-miR-4699-3p, hsa-miR-4722-5p, hsa-miR-4745-5p, hsa-miR-4755-3p, hsa-miR-4762-5p, hsa-miR-4793-3p, hsa-miR-4794, hsa-miR-4797-5p, hsa-miR-485-5p, hsa-miR-487b-3p, hsa-miR-494-3p, hsa-miR-498-5p, hsa-miR-5003-5p, hsa-miR-5006-5p, hsa-miR-500b-3p, hsa-miR-508-5p,
hsa-miR-512-5p, hsa-miR-513c-5p, hsa-miR-514b-5p, hsa-miR-516a-5p, hsa-miR-5189-5p, hsa-miR-518a-5p, hsa-miR-5197-3p, hsa-miR-5197-5p, hsa-miR-519a-3p, hsa-miR-519b-3p, hsa-miR-519c-3p, hsa-miR-519d-3p, hsa-miR-526b-3p, hsa-miR-527, hsa-miR-532-3p, hsa-miR-548al, hsa-miR-548ao-3p, hsa-miR-548au-3p, hsa-miR-5591-3p, hsa-miR-561-3p, hsa-miR-5703, hsa-miR-586, hsa-miR-599, hsa-miR-6086, hsa-miR-612,
hsa-miR-6126, hsa-miR-616-5p, hsa-miR-6165, hsa-miR-622, hsa-miR-642a-5p, hsa-miR-6501-3p, hsa-miR-6507-3p, hsa-miR-6511b-5p, hsa-miR-6512-3p, hsa-miR-653-5p, hsa-miR-655-5p, hsa-miR-656-5p, hsa-miR-659-3p, hsa-miR-660-5p, hsa-miR-661, hsa-miR-664a-5p, hsa-miR-665, hsa-miR-6720-5p, hsa-miR-6749-3p, hsa-miR-6765-5p, hsa-miR-6777-3p, hsa-miR-6808-5p, hsa-miR-6811-5p, hsa-miR-6827-3p, hsa-miR-6849-3p,
hsa-miR-6860, hsa-miR-6864-5p, hsa-miR-6875-3p, hsa-miR-6884-5p, hsa-miR-6891-5p, hsa-miR-6892-3p, hsa-miR-6893-5p, hsa-miR-7-5p, hsa-miR-7152-5p, hsa-miR-7159-3p, hsa-miR-7160-5p, hsa-miR-744-5p, hsa-miR-766-3p, hsa-miR-7703, hsa-miR-802, hsa-miR-8074, hsa-miR-8083, hsa-miR-8485, hsa-miR-873-5p, hsa-miR-877-3p, hsa-miR-889-5p, hsa-miR-891b, hsa-miR-892b, hsa-miR-92a-1-5p, hsa-miR-92a-2-5p,
hsa-miR-92a-3p, hsa-miR-92b-3p, hsa-miR-93-5p, hsa-miR-939-3p, hsa-miR-940, hsa-miR-942-5p, hsa-miR-98-5p
